MXD4 (MAX dimerization protein 4)
Homo sapiens, ChEA3 tissue library, adipose

Content: genes co-expressed with the factor in samples of this tissue

Co-expressed genes (300):
STK11, ABHD17A, GAS2L1, NME3, STRN4, NR1H2, PFKL, SLC38A10, DMPK, MIGA2, POLRMT, MIB2, BTBD2, INTS11, RHOT2, CPTP, LZTR1, ATG4B, PIGQ, LRP3, HDAC10, AP5Z1, TMEM259, UBXN6, DUS1L,
ZFTRAF1, SLC75A1, HMG20B, TRMT2A, RFNG, RABL6, CORO1B, MAP3K10, CTBP1, DPP7, NELFB, IGSF8, WFS1, HPS1, FBXW5, GIPC1, REXO1, SELENOO, ZNF768, CAPN10, LRFN4, IDUA, E4F1, ZGPAT, TP53I13,
ANAPC2, FASTK, TMEM129, ZNF358, ZDHHC8, CSNK1G2, COQ8B, PACS2, TRIP6, BSG, TMEM175, RBM42, CLCN7, SCAF1, TAB1, ALDH16A1, GPS1, INPP5E, GLI4, LZTS2, FKBP8, FLYWCH1, TSPAN4, KIFC2, UCKL1,
SSBP4, TCF25, NPEPL1, MBD3, FAAP100, MCRIP1, TAOK2, ASPSCR1, CACTIN, CIAO3, TOLLIP, FAM234A, GTPBP6, CCDC106, DGCR2, ARSA, SPSB3, SCNN1D, C1orf159, ARRDC1, SGSM3, LMF2, ZBTB47, IKBKG, ABCA2,
TYK2, TELO2, IRF2BP1, CEP170B, ZNF524, DVL1, RAB11B, LRRC45, RHBDD3, COL18A1, GAK, SCRIB, GTPBP3, AGAP3, PARP10, GPAA1, SF3A2, FBXL15, PIDD1, MAPK8IP3, NAGLU, TOM1, NELFA, FCSK, TRADD,
GSDMD, SLC2A4RG, AXIN1, OGFR, TMEM161A, FZR1, SNX21, MRPL41, MED24, PEX14, ADCK5, WIZ, INF2, XAB2, KIAA2013, TRMT61A, TSC22D4, TSC2, GET4, NECAB3, ZNF865, RANBP3, NOXA1, UBE2J2, MIIP,
SIN3B, MED16, RP4-583P15.15, PANK4, NLRX1, INPPL1, NDOR1, LMF1, SGTA, TMUB1, IMPDH1, SCAND1, CCDC22, WRAP73, PIAS4, NUBP2, PPP1R12C, NAPRT, CHMP1A, ABCD1, SIX5, RAB40C, ULK1, SLC27A1, GNA11,
PNKP, GUK1, THAP4, ACAP3, ZBTB17, PTDSS2, ZFPL1, RNPEPL1, EGLN2, EVI5L, RAB11FIP3, TNK2, GRINA, TMEM184B, COPE, MADCAM1, MED25, CRAT, AKT1, NDUFV1, KLHL22, UPF1, PEX10, FAM53B, BAD,
NISCH, ZNF579, CST3, MTA1, NPDC1, PPP6R2, DYRK1B, CDC34, PWWP2B, TAF6L, PTOV1, RNH1, TSR3, SIRT6, YIPF2, EXD3, FUZ, EXOC3, C16orf86, BBLN, ZNF446, JOSD2, SCYL1, PCED1A, LIME1,
MAP1LC3A, STK25, PAXX, C8orf82, FHIP2B, FBXL8, APBA3, LRRC14, EME2, MAP1S, ABHD16B, NTHL1, SCAP, OBSL1, POLR2E, PPP1R16A, TSPO, CAVIN3, ENTPD6, GRAMD4, FBXL6, H1-10, MAP3K11, DGKZ, MAP3K6,
ARFRP1, TBKBP1, TUBGCP6, MRPL38, PPP2R3B, ARL2, BRF1, REPIN1, CUEDC1, CFAP410, MYL5, DCAF15, MTG2, OSBPL5, CYBC1, MRPL4, TRABD, ATP13A2, BRICD5, PNPLA2, USP20, STARD3, MPST, NCKAP5L, PGAP6,
ZC3H3, AKAP8L, TOP3B, RABEP2, CCDC154, CD320, FBF1, PHLDA3, INTS1, SBF1, FAAP20, DDA1, CEP131, NAPA, TBL3, SCAMP4, SLC12A4, PPP1R26, GPT, IRX2-DT, FPGS, FLII, LRSAM1, ANTKMT, TOM1L2
